# MP_ABNORMAL_VASODILATION

Organism: Mus musculus
Source: MSigDB 2026.2.Mm, Mammalian Phenotype Ontology

anomaly in the physiological widening of the lumen of the blood vessels by relaxing the underlying vascular smooth muscle

Members (78):
Abcc9, Acvrl1, Adipoq, Agxt2, Ahcy, Apex1, Apoe, Appl1, Asl, Awat2, Bcar1, Bmal1, Cav1, Cbs, Ccl2, Chrd, Chrm3, Chrm5, Crim1, Crk, Cth, Ddah1, Dhfr, Ece1, Ednrb,
Eng, Esr1, Esr2, Gata5, Gpsm1, Gucy1a1, Gucy1b1, Ido1, Ier3, Irs1, Irs2, Kcnj2, Kcnj8, Kcnn4, Klk1, Lmna, Mrgprd, Nos3, Nox1, Npr1, Or51e1, P2rx4, P2ry6, Pdc, Pecam1,
Plod3, Poldip2, Pomt1, Prkg1, Psen1, Ptgdr, Ptger2, Ptger3, Ptk2b, Ptprm, Ramp1, Rgs2, Robo4, Rora, Rpgr, S100a1, Shc1, Slc4a7, Smad6, Smtnl1, Smyd3, Spp1, Timp3, Trpc4, Trpv4,
Tulp4, Vim, Zfp36

Exact source: MP:0001613
